Gene set: axial mesoderm development (GO:0048318)
Species: Danio rerio
Database: FishEnrichr library GO Biological Process 2018
Set type: genes annotated to a Gene Ontology biological process

Genes (9):
foxa3, foxa1, vsx1, dharma, noto, aldh1a2, foxh1, foxa2, tbx2b
